Organism: Mus musculus
Source: Enrichr library MGI Mammalian Phenotype 2017
Set type: genes associated with a phenotype

Genes (64):
- Abi1 (abl interactor 1)
- Agtr2 (angiotensin II receptor, type 2)
- Angpt1 (angiopoietin 1)
- Angptl4 (angiopoietin-like 4)
- Arhgef4 (Rho guanine nucleotide exchange factor 4)
- Atp2a2 (ATPase, Ca++ transporting, cardiac muscle, slow twitch 2)
- Ccdc88a (coiled coil domain containing 88A)
- CCL13
- Ccm2 (cerebral cavernous malformation 2)
- Ccn2 (cellular communication network factor 2)
- Cd44 (CD44 antigen)
- Chm (CHM Rab escort protein)
- Clic4 (chloride intracellular channel 4)
- Crebbp (CREB binding protein)
- Ctss (cathepsin S)
- Dcbld2 (discoidin, CUB and LCCL domain containing 2)
- Dusp3 (dual specificity phosphatase 3 (vaccinia virus phosphatase VH1-related))
- Egfl7 (EGF-like domain 7)
- Eng (endoglin)
- Epor (erythropoietin receptor)
- Epo (erythropoietin)
- Esam (endothelial cell-specific adhesion molecule)
- F11r (F11 receptor)
- Fbln5 (fibulin 5)
- Fbxw7 (F-box and WD-40 domain protein 7)
- Fzd4 (frizzled class receptor 4)
- G6pdx (glucose-6-phosphate dehydrogenase X-linked)
- Gpr4 (G protein-coupled receptor 4)
- Hif1a (hypoxia inducible factor 1, alpha subunit)
- Icam1 (intercellular adhesion molecule 1)
- Itgb4 (integrin beta 4)
- Elk3 (ETS transcription factor ELK3)
- Klf5 (Kruppel-like transcription factor 5)
- Map3k3 (mitogen-activated protein kinase kinase kinase 3)
- Mapk7 (mitogen-activated protein kinase 7)
- Mir126a (microRNA 126a)
- Mmp13 (matrix metallopeptidase 13)
- Mmp14 (matrix metallopeptidase 14 (membrane-inserted))
- Mmp2 (matrix metallopeptidase 2)
- Notch1 (notch 1)
- Nr2f2 (nuclear receptor subfamily 2, group F, member 2)
- Nrarp (Notch-regulated ankyrin repeat protein)
- Nrp1 (neuropilin 1)
- Pdgfrb (platelet derived growth factor receptor, beta polypeptide)
- Pknox1 (Pbx/knotted 1 homeobox)
- Plat (plasminogen activator, tissue)
- Plaur (plasminogen activator, urokinase receptor)
- Pld1 (phospholipase D1)
- Plekhg5 (pleckstrin homology and RhoGEF domain containing G5)
- Plg (plasminogen)
- Rac2 (Rac family small GTPase 2)
- Ramp2 (receptor (calcitonin) activity modifying protein 2)
- Rap1a (Rap1a member of RAS oncogene family)
- Rnf7 (ring finger protein 7)
- Robo4 (roundabout guidance receptor 4)
- Runx2 (runt related transcription factor 2)
- Sdc4 (syndecan 4)
- Serpine1 (serine (or cysteine) peptidase inhibitor, clade E, member 1)
- Shc1 (src homology 2 domain-containing transforming protein C1)
- Smad5 (SMAD family member 5)
- THUMPD3-AS1
- Tlr2 (toll-like receptor 2)
- Tlr4 (toll-like receptor 4)
- Vegfa (vascular endothelial growth factor A)

Gene list: MP:0005602 decreased angiogenesis
